Organism: Rattus norvegicus
Source: Gene Ontology annotations
Aspect: biological process
Evidence codes: ISO sequence orthology

Genes annotated directly (2):
- Wnt5a (Wnt family member 5A): acts upstream of or within, ISO
- Ar (androgen receptor): acts upstream of or within, ISO

GO term: lateral sprouting involved in mammary gland duct morphogenesis
The process in which a branch forms along the side of a mammary duct.
Identifier: GO:0060599
Synonyms: mammary gland duct secondary branching
Parent terms: is a lateral sprouting from an epithelium; part of branching involved in mammary gland duct morphogenesis
